# Gynecomastia

Organism: Homo sapiens
Source: DisGeNET, all sources
Class: Disease or Syndrome

Score 0.3 or more (1):
PRL

Score 0.1 to 0.3 (90):
CYP19A1, AR, HSD17B3, LEP, LEPR, STK11, PHF6, NR0B1, AKT1, AKT2, AXL, CYB5A, CYP11A1, CYP11B1, CYP17A1, CYP21A2, DCC, DUSP6, FGF8, FGFR1, FMR1, NR5A1, GATA4, GNRH1, GNRHR,
HFE, HPGD, HSD3B2, INSR, ITGA3, ANOS1, KISS1, LHB, MAP3K1, MEN1, PIK3CA, PTEN, SDHB, SDHC, SDHD, SLCO2A1, SOX9, SOX10, SRY, VAMP7, TAC3, TACR3, WT1, ALMS1, CUL4B,
HESX1, FGF17, AIP, HS6ST1, SEMA3E, SRA1, SEMA3A, SEC23B, PNPLA6, POLR3A, SMCHD1, ZFPM2, FLRT3, NSMF, ZBTB20, WWOX, RNF216, IL17RD, RBM28, SLC29A3, CHD7, POLR3B, WDR11, ERMARD, HDAC8,
COQ8A, DMRT3, PROK2, CDH23, SLC52A2, SPRY4, LAS1L, KISS1R, SLC52A3, PROKR2, RSPO1, CCDC141, SH3PXD2B, FEZF1, KLLN

Score below 0.1, mostly text-mined (30):
- ESR1 (estrogen receptor 1)
- CGA (glycoprotein hormones, alpha polypeptide)
- CGB3 (chorionic gonadotropin subunit beta 3)
- HTC2 (hypertrichosis 2 (generalized, congenital))
- CGB5 (chorionic gonadotropin subunit beta 5)
- CGB8 (chorionic gonadotropin subunit beta 8)
- AGRP (agouti related neuropeptide)
- BRCA2 (BRCA2 DNA repair associated)
- CYP3A4 (cytochrome P450 family 3 subfamily A member 4)
- ESR2 (estrogen receptor 2)
- FOLH1 (folate hydrolase 1)
- GPER1 (G protein-coupled estrogen receptor 1)
- HOXD10 (homeobox D10)
- KIT (KIT proto-oncogene, receptor tyrosine kinase)
- LHCGR (luteinizing hormone/choriogonadotropin receptor)
- MECP2 (methyl-CpG binding protein 2)
- NR3C2 (nuclear receptor subfamily 3 group C member 2)
- PGR (progesterone receptor)
- SHBG (sex hormone binding globulin)
- VEGFA (vascular endothelial growth factor A)
- TP63 (tumor protein p63)
- ARTN (artemin)
- EDIL3 (EGF like and discoidin domains 3)
- TRAM1 (translocation associated membrane protein 1)
- SMUG1 (single-strand-selective monofunctional uracil-DNA glycosylase 1)
- TMED7 (transmembrane p24 trafficking protein 7)
- PARPBP (PARP1 binding protein)
- IS1 (Adolescent idiopathic scoliosis)
- TICAM2 (TIR domain containing adaptor molecule 2)
- TMED7-TICAM2 (TMED7-TICAM2 readthrough)

UMLS: C0018418
